# calcium:proton antiporter activity

Organism: Candida tropicalis MYA-3404
Source: Gene Ontology annotations
Aspect: molecular function
Evidence codes: IEA electronic annotation

Enables the transfer of a solute or solutes from one side of a membrane to the other according to the reaction: Ca2+(in) + H+(out) = Ca2+(out) + H+(in).

Genes annotated directly (1):
- VCX1 (Vcx1p): enables, IEA

Identifier: GO:0015369
Synonyms: calcium:hydrogen antiporter activity
Parent terms: is a calcium:monoatomic cation antiporter activity; is a metal cation:proton antiporter activity
